Set: MP_ABNORMAL_RETINA_APOPTOSIS
Species: Mus musculus
Database: MSigDB 2026.2.Mm, Mammalian Phenotype Ontology
Description: change in the timing or the number of cells in the retina undergoing programmed cell death
Exact source: MP:0006072

Members (64):
Msi1 Gpr75 Kcnv2 Rb1 Hsp90aa1 Mir124a-1 Fos Slc4a7 Cox14 Zfp110 Sdccag8 Foxn4 Tmem138 Bbs10 Optn Mmp9 Syne2 Kidins220 Atoh7 Ercc1 Atp1b2 Plat Ddit4 Mir124a-1hg Nr2e3
Sema4a Uchl3 Mertk Cerkl Sstr1 Fasl Rho Bhlhe23 Ins2 C3ar1 Slc4a3 Ahi1 Pdgfrb Tulp1 Hcar1 Nphp4 Fam161a Pou4f2 Tgfbi Asic3 Rdh12 Pfdn5 Lamb2 Asrgl1 Prph2
Cacna1f Adrb2 Cngb3 Stk38l Tub Map3k1 Neurod1 Stk38 Epg5 Grk1 Fzd5 Xrcc5 Fgf10 Bmpr1b
